Organism: Homo sapiens
Source: miEAA, miRWalk GO mature

microRNAs (183):
hsa-let-7a-5p, hsa-let-7b-5p, hsa-let-7c-5p, hsa-let-7d-5p, hsa-let-7e-5p, hsa-let-7f-2-3p, hsa-let-7g-5p, hsa-miR-1-3p, hsa-miR-100-5p, hsa-miR-103a-3p, hsa-miR-105-5p, hsa-mir-106a, hsa-miR-106a-5p, hsa-mir-106b, hsa-miR-106b-3p, hsa-miR-106b-5p, hsa-miR-107, hsa-miR-10a-5p, hsa-miR-10b-5p, hsa-miR-122-5p, hsa-miR-1226-3p, hsa-miR-1229-3p, hsa-miR-124-3p, hsa-miR-125a-5p, hsa-miR-125b-5p,
hsa-miR-1260b, hsa-miR-128-3p, hsa-miR-1285-3p, hsa-miR-129-5p, hsa-miR-1296-5p, hsa-miR-1301-3p, hsa-miR-130a-3p, hsa-miR-130b-3p, hsa-miR-130b-5p, hsa-miR-132-3p, hsa-miR-138-5p, hsa-miR-140-3p, hsa-miR-141-3p, hsa-miR-143-3p, hsa-miR-144-3p, hsa-miR-145-5p, hsa-miR-146a-5p, hsa-miR-148a-3p, hsa-miR-148b-3p, hsa-miR-150-5p, hsa-miR-151a-3p, hsa-miR-155-5p, hsa-miR-15a-5p, hsa-miR-15b-5p, hsa-miR-16-5p,
hsa-miR-17-3p, hsa-miR-17-5p, hsa-miR-181a-5p, hsa-miR-181b-5p, hsa-miR-181c-5p, hsa-miR-181d-5p, hsa-miR-182-5p, hsa-miR-183-5p, hsa-miR-185-5p, hsa-miR-186-5p, hsa-miR-18a-3p, hsa-miR-18a-5p, hsa-miR-190a-5p, hsa-miR-192-5p, hsa-miR-193b-3p, hsa-miR-195-5p, hsa-miR-196a-5p, hsa-miR-196b-3p, hsa-miR-197-3p, hsa-miR-199a-3p, hsa-miR-19a-3p, hsa-miR-19b-3p, hsa-miR-200a-3p, hsa-miR-200b-3p, hsa-miR-200c-3p,
hsa-miR-203a-3p, hsa-miR-204-5p, hsa-miR-205-5p, hsa-miR-208a-3p, hsa-miR-20a-5p, hsa-miR-20b-5p, hsa-miR-21-5p, hsa-miR-210-3p, hsa-miR-212-3p, hsa-miR-214-3p, hsa-miR-215-5p, hsa-miR-216a-5p, hsa-miR-217-5p, hsa-miR-218-5p, hsa-miR-22-3p, hsa-miR-22-5p, hsa-miR-221-3p, hsa-miR-222-3p, hsa-miR-23a-3p, hsa-miR-23b-3p, hsa-miR-24-3p, hsa-miR-25-3p, hsa-miR-26a-5p, hsa-miR-26b-5p, hsa-miR-27a-3p,
hsa-miR-27b-3p, hsa-miR-28-5p, hsa-miR-296-3p, hsa-miR-296-5p, hsa-miR-29a-3p, hsa-miR-29b-3p, hsa-miR-29c-3p, hsa-miR-301a-3p, hsa-miR-302b-3p, hsa-miR-30a-3p, hsa-miR-30a-5p, hsa-miR-30b-5p, hsa-miR-30c-5p, hsa-miR-30d-5p, hsa-miR-30e-3p, hsa-miR-31-3p, hsa-miR-31-5p, hsa-miR-32-5p, hsa-miR-320a-3p, hsa-miR-320b, hsa-miR-324-3p, hsa-miR-324-5p, hsa-miR-326, hsa-miR-330-5p, hsa-miR-331-3p,
hsa-miR-335-5p, hsa-miR-33a-5p, hsa-miR-340-3p, hsa-miR-340-5p, hsa-miR-342-3p, hsa-miR-342-5p, hsa-miR-346, hsa-miR-34a-5p, hsa-miR-34b-3p, hsa-miR-34c-5p, hsa-miR-365a-3p, hsa-miR-373-3p, hsa-miR-375-3p, hsa-miR-378a-3p, hsa-miR-380-5p, hsa-miR-383-5p, hsa-miR-421, hsa-miR-423-3p, hsa-miR-423-5p, hsa-miR-424-5p, hsa-miR-454-3p, hsa-miR-455-3p, hsa-miR-483-3p, hsa-miR-484, hsa-miR-485-5p,
hsa-miR-494-3p, hsa-miR-504-5p, hsa-miR-505-3p, hsa-miR-505-5p, hsa-miR-519a-3p, hsa-miR-519c-3p, hsa-miR-519d-3p, hsa-miR-532-5p, hsa-miR-569, hsa-miR-605-5p, hsa-miR-608, hsa-miR-612, hsa-miR-615-3p, hsa-miR-633, hsa-miR-671-5p, hsa-miR-7-5p, hsa-miR-708-5p, hsa-miR-744-5p, hsa-miR-766-3p, hsa-miR-769-3p, hsa-miR-769-5p, hsa-miR-877-3p, hsa-miR-877-5p, hsa-miR-9-5p, hsa-miR-92a-3p,
hsa-miR-92b-3p, hsa-miR-93-3p, hsa-miR-93-5p, hsa-miR-935, hsa-miR-941, hsa-miR-96-5p, hsa-miR-98-5p, hsa-miR-99a-5p

microRNA set: GO0006917 induction of apoptosis
